Gene class: Elevated expression in Ductal cells (cell type group) (part 2 of 2)
Species: Homo sapiens
Database: Human Protein Atlas

Genes, continued:
- MARVELD2 (MARVEL domain containing 2): (cell type enhanced, 31.6 nCPM)
- MBOAT2: (cell type enhanced, 712.9 nCPM)
- MBOAT4: (group enriched, 35.3 nCPM)
- MBOAT7: (cell type enhanced, 39.8 nCPM)
- MC1R: (cell type enhanced, 9.4 nCPM)
- MCCD1: (cell type enhanced, 1.4 nCPM)
- MCM8: (cell type enhanced, 15.3 nCPM)
- MCRIP1: (cell type enhanced, 19.6 nCPM)
- MDC1: (cell type enhanced, 19.8 nCPM)
- MECOM: (cell type enhanced, 6139.4 nCPM)
- MED18: (cell type enhanced, 2.8 nCPM)
- MED20: (group enriched, 4.8 nCPM)
- MED22: (cell type enhanced, 7.1 nCPM)
- MED24: (cell type enhanced, 274.8 nCPM)
- METRNL: (cell type enhanced, 22.5 nCPM)
- METTL9: (cell type enhanced, 98.5 nCPM)
- MFHAS1: (cell type enhanced, 479.5 nCPM)
- MFSD2A (MFSD2 lysolipid transporter A, lysophospholipid): (cell type enhanced, 262.4 nCPM)
- MIEF2 (mitochondrial elongation factor 2): (cell type enhanced, 7.2 nCPM)
- MLLT6: (group enriched, 105.8 nCPM)
- MMP1 (matrix metallopeptidase 1): (cell type enhanced, 159.1 nCPM)
- MMP11: (cell type enhanced, 1.0 nCPM)
- MMP15: (cell type enhanced, 59.9 nCPM)
- MMP28: (cell type enhanced, 34.4 nCPM)
- MMP7: (cell type enhanced, 1484.7 nCPM)
- MNX1: (cell type enhanced, 77.1 nCPM)
- MOB1B: (cell type enhanced, 686.6 nCPM)
- MOSMO: (group enriched, 74.2 nCPM)
- MPPED2 (metallophosphoesterase domain containing 2): (cell type enhanced, 1167.8 nCPM)
- MRM2: (group enriched, 7.5 nCPM)
- MRNIP (MRN complex interacting protein): (group enriched, 32.6 nCPM)
- MROH6: (cell type enhanced, 7.8 nCPM)
- MRPL18: (cell type enhanced, 488.6 nCPM)
- MRPL45: (cell type enhanced, 24.4 nCPM)
- MRPS12: (cell type enhanced, 8.3 nCPM)
- MRPS18B: (cell type enhanced, 17.9 nCPM)
- MRPS5: (cell type enhanced, 107.9 nCPM)
- MRPS6: (group enriched, 290.5 nCPM)
- MSR1: (cell type enhanced, 284.6 nCPM)
- MT1F: (cell type enhanced, 1681.2 nCPM)
- MTARC1: (cell type enhanced, 17.4 nCPM)
- MTMR10 (myotubularin related protein 10): (group enriched, 223.6 nCPM)
- MTMR9: (group enriched, 39.7 nCPM)
- MTR: (cell type enhanced, 835.5 nCPM)
- MUC16: (cell type enhanced, 460.6 nCPM)
- MUC20: (cell type enhanced, 18.2 nCPM)
- MUC4: (cell type enhanced, 14.1 nCPM)
- MUC6: (cell type enhanced, 19.1 nCPM)
- MXRA5: (cell type enhanced, 68.3 nCPM)
- MYO19: (cell type enhanced, 119.5 nCPM)
- MYO3B: (cell type enhanced, 465.7 nCPM)
- NAALADL2: (cell type enhanced, 1615.5 nCPM)
- NAGLU: (group enriched, 13.3 nCPM)
- NAIP: (group enriched, 108.7 nCPM)
- NANOG: (group enriched, 2.3 nCPM)
- NAPEPLD: (cell type enhanced, 130.8 nCPM)
- NAT8: (cell type enhanced, 200.4 nCPM)
- NAT8B: (cell type enhanced, 67.8 nCPM)
- NBPF19: (group enriched, 33.2 nCPM)
- NCEH1 (neutral cholesterol ester hydrolase 1): (cell type enhanced, 761.4 nCPM)
- NDUFS1: (cell type enhanced, 119.5 nCPM)
- NECAP1: (cell type enhanced, 13.3 nCPM)
- NEDD4L: (cell type enhanced, 2574.7 nCPM)
- NEU1: (cell type enhanced, 11.1 nCPM)
- NEURL3: (cell type enhanced, 181.3 nCPM)
- NFE2L2: (cell type enhanced, 1877.4 nCPM)
- NFKBIL1: (cell type enhanced, 8.3 nCPM)
- NINL: (cell type enhanced, 210.8 nCPM)
- NIPA1: (group enriched, 50.6 nCPM)
- NKAIN1: (group enriched, 29.3 nCPM)
- NKAIN4: (cell type enhanced, 42.6 nCPM)
- NKX6-1 (NK6 homeobox 1): (cell type enhanced, 24.5 nCPM)
- NLRP14: (cell type enhanced, 5.8 nCPM)
- NMB: (cell type enhanced, 151.6 nCPM)
- NOX5: (cell type enhanced, 7.7 nCPM)
- NPAP1: (cell type enriched, 15.2 nCPM)
- NPBWR1: (cell type enhanced, 2.0 nCPM)
- NPIPA5: (cell type enhanced, 2.2 nCPM)
- NPIPA7: (cell type enhanced, 1.8 nCPM)
- NPIPA8 (nuclear pore complex interacting protein family member A8): (group enriched, 2.1 nCPM)
- NPIPB12: (group enriched, 2.9 nCPM)
- NPIPB13: (cell type enhanced, 21.0 nCPM)
- NPIPB3: (cell type enhanced, 8.5 nCPM)
- NPIPB5: (group enriched, 82.3 nCPM)
- NPY1R (neuropeptide Y receptor Y1): (cell type enhanced, 75.0 nCPM)
- NQO1: (cell type enhanced, 558.0 nCPM)
- NR0B2: (cell type enhanced, 104.9 nCPM)
- NR1D1: (cell type enhanced, 146.4 nCPM)
- NR1H4: (cell type enhanced, 212.2 nCPM)
- NR3C2: (cell type enhanced, 1490.5 nCPM)
- NR5A2: (cell type enhanced, 424.0 nCPM)
- NRL: (group enriched, 12.3 nCPM)
- NRM: (cell type enhanced, 1.1 nCPM)
- NSF: (cell type enhanced, 147.3 nCPM)
- NTN1: (cell type enhanced, 382.2 nCPM)
- NTN4: (cell type enhanced, 634.5 nCPM)
- NUAK2: (cell type enhanced, 215.4 nCPM)
- NUDT4B: (group enriched, 1.8 nCPM)
- NUP160: (cell type enhanced, 117.4 nCPM)
- NXNL2: (cell type enhanced, 78.1 nCPM)
- NXPH2 (neurexophilin 2): (cell type enhanced, 315.6 nCPM)
- OBP2B: (group enriched, 3.8 nCPM)
- OCIAD2: (cell type enhanced, 616.6 nCPM)
- OCLN: (cell type enhanced, 111.2 nCPM)
- OGDHL: (cell type enhanced, 144.5 nCPM)
- ONECUT1: (group enriched, 278.1 nCPM)
- ONECUT2: (group enriched, 165.4 nCPM)
- OR2A42: (cell type enhanced, 1.0 nCPM)
- OR4E2: (group enriched, 2.0 nCPM)
- OR9Q1: (cell type enhanced, 14.4 nCPM)
- ORAI1: (cell type enhanced, 5.8 nCPM)
- OTOS: (cell type enriched, 367.3 nCPM)
- OTUD1: (cell type enhanced, 8.4 nCPM)
- OXGR1: (group enriched, 22.1 nCPM)
- PABPN1: (group enriched, 59.3 nCPM)
- PACRG (parkin coregulated): (cell type enhanced, 1764.0 nCPM)
- PAH: (cell type enhanced, 264.0 nCPM)
- PALM3 (paralemmin 3): (group enriched, 30.9 nCPM)
- PANK4: (cell type enhanced, 5.6 nCPM)
- PAOX: (group enriched, 9.6 nCPM)
- PAPPA: (cell type enhanced, 731.4 nCPM)
- PAQR5: (cell type enhanced, 374.2 nCPM)
- PARN: (cell type enhanced, 113.3 nCPM)
- PAX2: (group enriched, 537.7 nCPM)
- PAX8: (cell type enhanced, 1496.4 nCPM)
- PBX2 (PBX homeobox 2): (cell type enhanced, 16.0 nCPM)
- PCDH10 (protocadherin 10): (cell type enhanced, 131.8 nCPM)
- PCDHA12: (cell type enhanced, 2.0 nCPM)
- PCGF2: (group enriched, 17.6 nCPM)
- PDCD6: (cell type enhanced, 51.9 nCPM)
- PDE1A: (cell type enhanced, 1001.6 nCPM)
- PDE1C: (cell type enhanced, 1635.7 nCPM)
- PDE4D: (cell type enhanced, 10730.8 nCPM)
- PDE8B: (cell type enhanced, 29.0 nCPM)
- PDK4: (cell type enhanced, 1709.1 nCPM)
- PDX1: (cell type enhanced, 24.9 nCPM)
- PDXDC1: (cell type enhanced, 163.6 nCPM)
- PDZK1: (group enriched, 102.4 nCPM)
- PEMT (phosphatidylethanolamine N-methyltransferase): (cell type enhanced, 375.8 nCPM)
- PEX26: (group enriched, 30.6 nCPM)
- PFDN5: (group enriched, 52.7 nCPM)
- PGGHG: (cell type enhanced, 122.4 nCPM)
- PHRF1 (PHD and ring finger domains 1): (cell type enhanced, 27.7 nCPM)
- PIGQ: (cell type enhanced, 80.9 nCPM)
- PIGW: (cell type enhanced, 2.2 nCPM)
- PIK3C2G: (cell type enhanced, 1206.6 nCPM)
- PIK3R3: (cell type enhanced, 44.7 nCPM)
- PILRB (paired immunoglobin like type 2 receptor beta): (group enriched, 59.1 nCPM)
- PIP4K2B: (group enriched, 29.9 nCPM)
- PKHD1: (group enriched, 2968.5 nCPM)
- PLA1A: (cell type enhanced, 91.5 nCPM)
- PLA2G4F: (cell type enhanced, 26.8 nCPM)
- PLCG2: (group enriched, 1099.2 nCPM)
- PLCL1: (cell type enhanced, 1873.5 nCPM)
- PLCL2: (group enriched, 368.6 nCPM)
- PLEKHA8: (cell type enhanced, 111.9 nCPM)
- PLEKHM1: (cell type enhanced, 32.3 nCPM)
- PLEKHS1: (cell type enhanced, 143.8 nCPM)
- PLGLB1: (cell type enhanced, 10.7 nCPM)
- PLPP4: (cell type enhanced, 157.1 nCPM)
- PMEPA1: (cell type enhanced, 905.2 nCPM)
- PNMA3: (group enriched, 33.0 nCPM)
- PNMA6A: (cell type enhanced, 24.5 nCPM)
- PNPLA5: (cell type enhanced, 3.8 nCPM)
- POLA2: (cell type enhanced, 11.1 nCPM)
- POLN: (cell type enhanced, 22.2 nCPM)
- POLR2A: (cell type enhanced, 91.5 nCPM)
- POLR3E: (cell type enhanced, 31.0 nCPM)
- POU3F3: (group enriched, 51.2 nCPM)
- POU3F4: (group enriched, 13.2 nCPM)
- POU5F1: (group enriched, 106.3 nCPM)
- POU6F2: (cell type enhanced, 168.4 nCPM)
- PPAN-P2RY11: (cell type enhanced, 2.0 nCPM)
- PPARGC1A: (cell type enhanced, 813.2 nCPM)
- PPFIA1: (cell type enhanced, 145.9 nCPM)
- PPFIBP2: (cell type enhanced, 287.4 nCPM)
- PPIAL4G: (cell type enhanced, 1.1 nCPM)
- PPM1B: (cell type enhanced, 129.2 nCPM)
- PPP1R3B: (cell type enhanced, 17.1 nCPM)
- PPP2R3A: (cell type enhanced, 720.5 nCPM)
- PRDM16: (cell type enhanced, 382.9 nCPM)
- PRKAA2 (protein kinase AMP-activated catalytic subunit alpha 2): (cell type enhanced, 336.1 nCPM)
- PRKACA: (cell type enhanced, 19.8 nCPM)
- PRKAG1: (group enriched, 37.6 nCPM)
- PRKAG2: (cell type enhanced, 762.5 nCPM)
- PROKR2: (group enriched, 15.2 nCPM)
- PROM2: (cell type enhanced, 178.8 nCPM)
- PRR3: (group enriched, 12.2 nCPM)
- PRR35: (cell type enhanced, 21.0 nCPM)
- PRTG: (cell type enhanced, 148.4 nCPM)
- PRXL2B: (cell type enhanced, 10.8 nCPM)
- PSEN2: (group enriched, 21.1 nCPM)
- PTEN: (cell type enhanced, 211.2 nCPM)
- PTGER1: (group enriched, 29.1 nCPM)
- PTGER3: (cell type enhanced, 1517.2 nCPM)
- PTGES: (cell type enhanced, 118.5 nCPM)
- PTH2R: (group enriched, 1471.3 nCPM)
- PTP4A3: (cell type enhanced, 19.1 nCPM)
- PTPN20: (cell type enhanced, 51.7 nCPM)
- PTPN9 (protein tyrosine phosphatase non-receptor type 9): (cell type enhanced, 128.6 nCPM)
- PTPRJ: (cell type enhanced, 1339.7 nCPM)
- PTPRK: (group enriched, 518.8 nCPM)
- PXK: (cell type enhanced, 353.1 nCPM)
- PYCR3: (group enriched, 2.9 nCPM)
- PYGB: (cell type enhanced, 282.6 nCPM)
- PYURF: (group enriched, 8.9 nCPM)
- QRICH1: (group enriched, 65.0 nCPM)
- RAB11FIP5: (cell type enhanced, 48.6 nCPM)
- RAB13: (cell type enhanced, 24.5 nCPM)
- RAB15: (cell type enhanced, 140.0 nCPM)
- RALYL: (cell type enhanced, 1091.1 nCPM)
- RAP1GAP: (cell type enhanced, 129.5 nCPM)
- RAPGEF3: (cell type enhanced, 114.2 nCPM)
- RASAL1: (cell type enhanced, 175.8 nCPM)
- RASL11B: (group enriched, 13.6 nCPM)
- RASSF7: (cell type enhanced, 55.2 nCPM)
- RASSF9: (cell type enhanced, 91.2 nCPM)
- RBAK-RBAKDN: (group enriched, 55.6 nCPM)
- RBFOX2 (RNA binding fox-1 homolog 2): (cell type enhanced, 309.0 nCPM)
- RBPMS: (cell type enhanced, 1713.8 nCPM)
- RBSN: (group enriched, 29.4 nCPM)
- RCAN1: (cell type enhanced, 76.0 nCPM)
- RCAN2: (cell type enhanced, 1641.3 nCPM)
- RCC2: (cell type enhanced, 32.9 nCPM)
- RDH10: (cell type enhanced, 569.2 nCPM)
- RDH13: (group enriched, 46.9 nCPM)
- RDH5: (cell type enhanced, 7.7 nCPM)
- RFX1: (cell type enhanced, 25.9 nCPM)
- RGL2 (ral guanine nucleotide dissociation stimulator like 2): (cell type enhanced, 24.7 nCPM)
- RGL3: (cell type enhanced, 221.4 nCPM)
- RHBG: (cell type enhanced, 333.2 nCPM)
- RHOA (ras homolog family member A): (cell type enhanced, 87.5 nCPM)
- RIGI: (group enriched, 41.1 nCPM)
- RILP: (cell type enhanced, 13.5 nCPM)
- RNASE10: (group enriched, 12.6 nCPM)
- RNASE4 (ribonuclease A family member 4): (cell type enhanced, 87.3 nCPM)
- RNASEH1 (ribonuclease H1): (group enriched, 3.6 nCPM)
- RND1: (cell type enhanced, 127.4 nCPM)
- RNF152: (cell type enhanced, 1618.0 nCPM)
- RNF229: (group enriched, 9.8 nCPM)
- RNF43: (group enriched, 62.3 nCPM)
- RNF5: (cell type enhanced, 12.4 nCPM)
- RPH3AL: (cell type enhanced, 150.6 nCPM)
- RPS4Y1: (cell type enhanced, 1345.2 nCPM)
- RPS6KA1: (cell type enhanced, 29.9 nCPM)
- RPS6KA6: (cell type enhanced, 123.5 nCPM)
- RRAGD: (cell type enhanced, 253.7 nCPM)
- RRN3: (cell type enhanced, 28.9 nCPM)
- RTL4: (cell type enhanced, 30.1 nCPM)
- RXRB: (group enriched, 12.7 nCPM)
- SACK1F: (cell type enhanced, 80.8 nCPM)
- SACK1H: (group enriched, 14.2 nCPM)
- SALL3: (cell type enhanced, 29.7 nCPM)
- SAMD1: (cell type enhanced, 10.1 nCPM)
- SAP25: (cell type enhanced, 14.9 nCPM)
- SCAMP3: (cell type enhanced, 18.2 nCPM)
- SCAND3: (cell type enhanced, 6.0 nCPM)
- SCARF1: (group enriched, 20.0 nCPM)
- SCIN: (cell type enhanced, 731.0 nCPM)
- SCN2A: (cell type enhanced, 1172.9 nCPM)
- SCNN1A: (cell type enhanced, 508.6 nCPM)
- SCNN1B: (cell type enhanced, 428.5 nCPM)
- SCNN1G: (cell type enhanced, 305.3 nCPM)
- SCRIB: (cell type enhanced, 18.7 nCPM)
- SCTR: (cell type enhanced, 520.1 nCPM)
- SDCCAG8: (cell type enhanced, 232.7 nCPM)
- SDHA: (cell type enhanced, 91.3 nCPM)
- SEMG2: (cell type enhanced, 2.1 nCPM)
- SERPINA1: (cell type enhanced, 2184.0 nCPM)
- SERPINA4: (group enriched, 11.8 nCPM)
- SERPINA5 (serpin family A member 5): (cell type enhanced, 17.7 nCPM)
- SERPINA6: (cell type enhanced, 47.4 nCPM)
- SERTAD4: (cell type enhanced, 6.0 nCPM)
- SETBP1: (cell type enhanced, 1079.7 nCPM)
- SFRP5: (cell type enhanced, 353.3 nCPM)
- SGK2: (cell type enhanced, 77.7 nCPM)
- SGK3: (cell type enhanced, 203.5 nCPM)
- SGPL1: (group enriched, 89.7 nCPM)
- SGPP1: (cell type enhanced, 381.6 nCPM)
- SH3BGR: (group enriched, 11.5 nCPM)
- SH3TC1: (cell type enhanced, 120.3 nCPM)
- SHANK1: (cell type enhanced, 53.4 nCPM)
- SHISA3 (shisa family member 3): (cell type enhanced, 88.1 nCPM)
- SHOC1: (cell type enhanced, 392.3 nCPM)
- SHROOM2: (cell type enhanced, 160.1 nCPM)
- SIM1: (cell type enhanced, 265.8 nCPM)
- SIX2: (cell type enhanced, 30.2 nCPM)
- SLC12A7: (cell type enhanced, 43.8 nCPM)
- SLC14A2: (cell type enriched, 4867.6 nCPM)
- SLC15A2: (cell type enhanced, 157.7 nCPM)
- SLC16A5: (cell type enhanced, 242.1 nCPM)
- SLC17A4: (cell type enhanced, 169.5 nCPM)
- SLC25A26: (cell type enhanced, 79.9 nCPM)
- SLC25A29: (cell type enhanced, 283.1 nCPM)
- SLC25A32: (cell type enhanced, 28.5 nCPM)
- SLC26A4: (cell type enriched, 442.7 nCPM)
- SLC26A7: (cell type enriched, 3971.2 nCPM)
- SLC28A3 (solute carrier family 28 member 3): (cell type enhanced, 135.0 nCPM)
- SLC2A2 (solute carrier family 2 member 2): (cell type enhanced, 141.1 nCPM)
- SLC2A6: (cell type enhanced, 5.5 nCPM)
- SLC35F6 (solute carrier family 35 member F6): (cell type enhanced, 1.3 nCPM)
- SLC37A4: (cell type enhanced, 6.6 nCPM)
- SLC3A1: (cell type enhanced, 200.2 nCPM)
- SLC43A2: (cell type enhanced, 394.5 nCPM)
- SLC44A4: (cell type enhanced, 52.8 nCPM)
- SLC45A4 (solute carrier family 45 member 4): (cell type enhanced, 371.1 nCPM)
- SLC47A1: (cell type enhanced, 168.3 nCPM)
- SLC4A1: (group enriched, 309.7 nCPM)
- SLC4A11: (cell type enhanced, 98.2 nCPM)
- SLC4A4: (group enriched, 3794.9 nCPM)
- SLC4A9: (cell type enriched, 744.3 nCPM)
- SLC51B: (group enriched, 241.3 nCPM)
- SLC52A2: (cell type enhanced, 7.8 nCPM)
- SLC5A8: (cell type enhanced, 22.5 nCPM)
- SLC6A12: (cell type enhanced, 43.7 nCPM)
- SLC6A2: (cell type enhanced, 50.6 nCPM)
- SLC8A1: (group enriched, 12731.4 nCPM)
- SLC9A4: (group enriched, 94.2 nCPM)
- SLC9C1: (cell type enhanced, 128.8 nCPM)
- SLIT2: (cell type enhanced, 1450.4 nCPM)
- SMCR8 (SMCR8-C9orf72 complex subunit): (group enriched, 8.7 nCPM)
- SMIM10L1: (cell type enhanced, 6.4 nCPM)
- SMIM17: (group enriched, 1.6 nCPM)
- SMIM24: (group enriched, 1015.5 nCPM)
- SMIM41: (cell type enhanced, 13.1 nCPM)
- SMURF1: (cell type enhanced, 471.8 nCPM)
- SNTB1: (cell type enhanced, 1008.9 nCPM)
- SNX14: (group enriched, 111.2 nCPM)
- SOCS5: (group enriched, 40.4 nCPM)
- SOD3: (cell type enhanced, 404.5 nCPM)
- SOX7 (SRY-box transcription factor 7): (cell type enhanced, 1.0 nCPM)
- SOX9: (cell type enhanced, 349.0 nCPM)
- SPACA5 (sperm acrosome associated 5): (cell type enhanced, 1.0 nCPM)
- SPICE1 (spindle and centriole associated protein 1): (group enriched, 51.7 nCPM)
- SPIN4 (spindlin family member 4): (group enriched, 2.1 nCPM)
- SPINK13: (group enriched, 224.4 nCPM)
- SPIRE1: (cell type enhanced, 616.6 nCPM)
- SPNS1: (group enriched, 15.6 nCPM)
- SPTSSB: (group enriched, 76.4 nCPM)
- SPX: (cell type enhanced, 93.1 nCPM)
- SRARP: (group enriched, 24.7 nCPM)
- SRSF1: (cell type enhanced, 12.0 nCPM)
- SRSF6: (cell type enhanced, 52.0 nCPM)
- SSC4D: (cell type enhanced, 40.4 nCPM)
- SSTR2: (cell type enhanced, 4.6 nCPM)
- ST7: (cell type enhanced, 300.8 nCPM)
- STAP1: (cell type enhanced, 265.0 nCPM)
- STN1: (cell type enhanced, 24.8 nCPM)
- STPG2: (cell type enhanced, 545.7 nCPM)
- STUM: (cell type enhanced, 88.1 nCPM)
- SULT1A1: (cell type enhanced, 23.4 nCPM)
- SULT1C2: (group enriched, 287.9 nCPM)
- SULT1C4: (cell type enhanced, 69.1 nCPM)
- SURF4: (group enriched, 27.6 nCPM)
- SVOPL: (cell type enhanced, 183.5 nCPM)
- SYNCRIP: (group enriched, 50.0 nCPM)
- SYNE4: (cell type enhanced, 45.4 nCPM)
- SYNJ2BP-COX16: (cell type enhanced, 4.8 nCPM)
- SYNRG: (cell type enhanced, 140.0 nCPM)
- SYT10: (cell type enhanced, 91.9 nCPM)
- SYT17: (cell type enhanced, 217.9 nCPM)
- SYT6: (cell type enhanced, 29.9 nCPM)
- SYT7: (cell type enhanced, 121.6 nCPM)
- TADA2A: (cell type enhanced, 42.4 nCPM)
- TAF15: (cell type enhanced, 201.2 nCPM)
- TAPBP: (cell type enhanced, 56.3 nCPM)
- TBC1D1 (TBC1 domain family member 1): (cell type enhanced, 835.4 nCPM)
- TBC1D14: (cell type enhanced, 872.3 nCPM)
- TBC1D30: (cell type enhanced, 49.5 nCPM)
- TBC1D3D: (group enriched, 1.0 nCPM)
- TBC1D4: (cell type enhanced, 792.9 nCPM)
- TBC1D9B: (cell type enhanced, 34.0 nCPM)
- TBX2: (cell type enhanced, 207.6 nCPM)
- TC2N: (cell type enhanced, 107.3 nCPM)
- TCAF1: (cell type enhanced, 46.1 nCPM)
- TCAF2: (group enriched, 29.5 nCPM)
- TCF19: (cell type enhanced, 5.0 nCPM)
- TCF20: (cell type enhanced, 107.0 nCPM)
- TCF7L1: (cell type enhanced, 432.9 nCPM)
- TEN1: (group enriched, 6.9 nCPM)
- TESK2: (group enriched, 27.4 nCPM)
- TFCP2L1: (cell type enhanced, 2546.6 nCPM)
- TFPI2 (tissue factor pathway inhibitor 2): (cell type enhanced, 1122.9 nCPM)
- TGFB2: (cell type enhanced, 514.2 nCPM)
- TGFBR1: (cell type enhanced, 288.6 nCPM)
- TGM2: (cell type enhanced, 825.2 nCPM)
- THNSL1: (cell type enhanced, 4.6 nCPM)
- THSD7A (thrombospondin type 1 domain containing 7A): (cell type enhanced, 1363.5 nCPM)
- TIGAR: (group enriched, 31.4 nCPM)
- TIGD5: (group enriched, 3.8 nCPM)
- TIMM22: (cell type enhanced, 10.2 nCPM)
- TIMM23B: (cell type enhanced, 184.3 nCPM)
- TLCD2: (cell type enhanced, 5.2 nCPM)
- TLX1: (cell type enhanced, 10.6 nCPM)
- TM4SF18: (cell type enhanced, 36.3 nCPM)
- TM4SF4: (cell type enhanced, 2006.8 nCPM)
- TMC4: (cell type enhanced, 60.7 nCPM)
- TMCO4: (cell type enhanced, 234.3 nCPM)
- TMEM100: (cell type enhanced, 46.6 nCPM)
- TMEM101: (group enriched, 794.7 nCPM)
- TMEM102: (cell type enhanced, 2.4 nCPM)
- TMEM116: (cell type enhanced, 301.8 nCPM)
- TMEM117: (cell type enhanced, 1893.7 nCPM)
- TMEM169: (cell type enhanced, 25.1 nCPM)
- TMEM176A: (cell type enhanced, 461.6 nCPM)
- TMEM176B: (cell type enhanced, 513.5 nCPM)
- TMEM178A: (cell type enhanced, 197.8 nCPM)
- TMEM213: (group enriched, 590.5 nCPM)
- TMEM217: (cell type enhanced, 5.6 nCPM)
- TMEM238L: (group enriched, 21.1 nCPM)
- TMEM255A: (cell type enhanced, 29.0 nCPM)
- TMEM51: (cell type enhanced, 304.7 nCPM)
- TMEM52B: (group enriched, 306.7 nCPM)
- TMEM72: (group enriched, 124.9 nCPM)
- TMEM86B: (cell type enhanced, 28.3 nCPM)
- TMPRSS2: (cell type enhanced, 537.1 nCPM)
- TMPRSS4: (cell type enhanced, 442.9 nCPM)
- TMSB4Y: (cell type enhanced, 1.3 nCPM)
- TMT1A: (group enriched, 39.1 nCPM)
- TMT1B: (cell type enhanced, 86.2 nCPM)
- TMTC2: (cell type enhanced, 1201.9 nCPM)
- TNFRSF12A: (cell type enhanced, 587.9 nCPM)
- TNFRSF14 (TNF receptor superfamily member 14): (cell type enhanced, 31.3 nCPM)
- TNK1: (cell type enhanced, 3.0 nCPM)
- TNKS: (cell type enhanced, 257.6 nCPM)
- TOP3A: (group enriched, 27.8 nCPM)
- TOP6BL: (cell type enhanced, 583.8 nCPM)
- TOPORS: (group enriched, 24.7 nCPM)
- TOX3: (cell type enhanced, 913.6 nCPM)
- TPBG: (group enriched, 23.9 nCPM)
- TPBGL: (group enriched, 4.2 nCPM)
- TPCN2: (group enriched, 20.5 nCPM)
- TPD52L2: (cell type enhanced, 28.1 nCPM)
- TPTEP2-CSNK1E: (cell type enhanced, 120.2 nCPM)
- TRABD2B: (group enriched, 649.6 nCPM)
- TRAPPC12: (cell type enhanced, 121.5 nCPM)
- TRAV30: (cell type enhanced, 1.1 nCPM)
- TRGC1: (cell type enhanced, 8.6 nCPM)
- TRHDE: (cell type enhanced, 366.1 nCPM)
- TRIM15: (cell type enhanced, 2.0 nCPM)
- TRIM2: (cell type enhanced, 509.2 nCPM)
- TRIM26: (group enriched, 53.6 nCPM)
- TRIM27: (cell type enhanced, 41.1 nCPM)
- TRIM73: (group enriched, 42.1 nCPM)
- TRPM6: (cell type enhanced, 276.4 nCPM)
- TRPV5: (cell type enriched, 155.3 nCPM)
- TRPV6: (cell type enhanced, 33.8 nCPM)
- TSEN34: (cell type enhanced, 8.7 nCPM)
- TSPAN1: (cell type enhanced, 1518.3 nCPM)
- TUBB: (cell type enhanced, 43.4 nCPM)
- TUBGCP5: (cell type enhanced, 33.9 nCPM)
- UBD: (cell type enhanced, 2.0 nCPM)
- UBE2QL1: (cell type enhanced, 134.6 nCPM)
- UGT1A6: (cell type enhanced, 1.1 nCPM)
- UGT2B15: (group enriched, 57.9 nCPM)
- UGT2B28: (group enriched, 10.8 nCPM)
- UGT2B7: (cell type enhanced, 618.6 nCPM)
- UGT3A1: (cell type enhanced, 36.0 nCPM)
- UGT8: (group enriched, 300.3 nCPM)
- UMAD1: (group enriched, 373.1 nCPM)
- UNC93A: (group enriched, 36.4 nCPM)
- URGCP-MRPS24: (cell type enhanced, 3.9 nCPM)
- USP49: (group enriched, 48.1 nCPM)
- UTP14C: (group enriched, 10.4 nCPM)
- VARS2: (group enriched, 7.9 nCPM)
- VASN: (group enriched, 31.1 nCPM)
- VAV2: (cell type enhanced, 219.3 nCPM)
- VCAM1: (group enriched, 641.2 nCPM)
- VPS11: (cell type enhanced, 12.1 nCPM)
- VPS37D: (cell type enhanced, 15.4 nCPM)
- VPS52: (cell type enhanced, 18.6 nCPM)
- VPS53: (cell type enhanced, 173.6 nCPM)
- VSTM2L: (cell type enhanced, 119.5 nCPM)
- VTCN1: (cell type enhanced, 118.8 nCPM)
- VTN: (group enriched, 898.8 nCPM)
- VWA5B1: (group enriched, 189.2 nCPM)
- VWA7: (group enriched, 2.6 nCPM)
- WASHC1 (WASH complex subunit 1): (group enriched, 125.2 nCPM)
- WDFY1: (group enriched, 52.1 nCPM)
- WDR27: (group enriched, 113.0 nCPM)
- WDR72: (cell type enhanced, 1192.4 nCPM)
- WFDC2 (WAP four-disulfide core domain 2): (cell type enhanced, 38883.0 nCPM)
- WHR1: (cell type enhanced, 12.1 nCPM)
- WNT9B: (cell type enriched, 64.0 nCPM)
- XKR6: (group enriched, 315.3 nCPM)
- XKR9: (group enriched, 7.2 nCPM)
- XNDC1N: (group enriched, 84.3 nCPM)
- ZBTB22: (group enriched, 3.5 nCPM)
- ZBTB4: (group enriched, 84.3 nCPM)
- ZC3H11B: (group enriched, 9.3 nCPM)
- ZCCHC12: (group enriched, 126.3 nCPM)
- ZFP57 (ZFP57 zinc finger protein): (group enriched, 10.5 nCPM)
- ZFTRAF1 (zinc finger TRAF-type and ring finger containing 1): (group enriched, 26.7 nCPM)
- ZKSCAN7: (cell type enhanced, 8.0 nCPM)
- ZNF100: (cell type enhanced, 71.6 nCPM)
- ZNF19: (cell type enhanced, 64.3 nCPM)
- ZNF197: (group enriched, 27.8 nCPM)
- ZNF208: (cell type enhanced, 167.5 nCPM)
- ZNF229: (group enriched, 12.9 nCPM)
- ZNF251: (group enriched, 71.2 nCPM)
- ZNF311: (cell type enhanced, 3.6 nCPM)
- ZNF345 (zinc finger protein 345): (cell type enhanced, 48.6 nCPM)
- ZNF365: (group enriched, 13.2 nCPM)
- ZNF436: (group enriched, 3.0 nCPM)
- ZNF497: (cell type enhanced, 6.3 nCPM)
- ZNF501: (cell type enhanced, 3.2 nCPM)
- ZNF502: (cell type enhanced, 7.8 nCPM)
- ZNF512 (zinc finger protein 512): (group enriched, 48.9 nCPM)
- ZNF541: (cell type enhanced, 42.4 nCPM)
- ZNF546 (zinc finger protein 546): (cell type enhanced, 14.0 nCPM)
- ZNF618: (cell type enhanced, 223.0 nCPM)
- ZNF619: (cell type enhanced, 2.6 nCPM)
- ZNF623 (zinc finger protein 623): (group enriched, 15.1 nCPM)
- ZNF660: (cell type enhanced, 2.0 nCPM)
- ZNF676: (cell type enhanced, 20.1 nCPM)
- ZNF707: (group enriched, 6.6 nCPM)
- ZNF71: (cell type enhanced, 5.4 nCPM)
- ZNF721: (cell type enhanced, 200.8 nCPM)
- ZNF727: (group enriched, 17.8 nCPM)
- ZNF780B: (group enriched, 120.2 nCPM)
- ZNF836 (zinc finger protein 836): (cell type enhanced, 15.5 nCPM)
- ZNF844: (cell type enhanced, 24.7 nCPM)
- ZNF85: (cell type enhanced, 15.4 nCPM)
- ZNF852: (group enriched, 7.9 nCPM)
- ZNF90: (cell type enhanced, 39.1 nCPM)
- ZNF98: (cell type enhanced, 150.4 nCPM)
- ZNF99 (zinc finger protein 99): (cell type enhanced, 11.6 nCPM)
- ZPLD1: (cell type enhanced, 45.9 nCPM)
- ZSWIM4: (cell type enhanced, 21.4 nCPM)
